GO term: linoleate 13S-lipoxygenase activity
Species: Arabidopsis thaliana
Database: Gene Ontology annotations
Description: Catalysis of the reaction: linoleate + O2 = (9Z,11E)-(13S)-13-hydroperoxyoctadeca-9,11-dienoate.
Identifier: GO:0016165
Parent terms: is a oxidoreductase activity, acting on single donors with incorporation of molecular oxygen, incorporation of two atoms of oxygen
Aspect: molecular function
Evidence codes: IDA direct assay; IEA electronic annotation

Genes annotated directly (4):
- LOX2 (lipoxygenase 2): enables, IDA PMID:18949503; IDA PMID:21372125; IDA PMID:34638573; IEA
- LOX3 (lipoxygenase 3): enables, IDA PMID:18949503; IDA PMID:21372125; IDA PMID:34638573; IEA
- LOX4 (PLAT/LH2 domain-containing lipoxygenase family protein): enables, IDA PMID:18949503; IDA PMID:21372125; IDA PMID:34638573; IEA
- LOX6 (PLAT/LH2 domain-containing lipoxygenase family protein): enables, IDA PMID:18949503; IDA PMID:21372125; IDA PMID:34638573; IEA
